Organism: Homo sapiens
Source: ChEA3 tissue library, pancreas
Content: genes co-expressed with the factor in samples of this tissue

Co-expressed genes (300):
ATP5MC1P5, CYP2AB1P, ACTL11P, RP1-20N18.4, MSMB, AC007272.3, RP11-428G5.4, RPSAP71, RP11-435I10.3, CCL21, NRADDP, TNNT2, ARRDC5, KRT18P52, COL22A1, SPRR3, IGHVII-26-2, CTB-75G16.1, CDH24, RP11-546B8.3, MTND5P11, SIM2, ZBTB12BP, LPAR2, SF3B4,
AC004980.10, TRIM11, AC079199.2, MEF2B, RP11-395A23.1, PGAM1P7, MROH3P, NOXA1, RP11-288C17.1, TRAJ53, SPRR1A, TUBA3D, CLCF1, OR2X1P, TRAJ34, OR4S2, ANO8, IGHJ1P, ACTBP9, PRMT1P1, AC017035.2, TPR, EPS8L1, INSL3, ADAM28,
TRIP10, IKBKG, ADGRB1, MUTYH, LINGO3, TRAJ9, RING1, AC112229.1, SCART1, TBC1D27P, FAM86C1P, P2RX5, SPDYE2B, CCDC88B, FAM86DP, TRAJ55, RP11-767C6.1, UPK3BL1, FAM153B, NPIPB9, SPOCD1, ABHD17AP1, SLC4A11, RP11-421K23.1, ZMYND19,
GPRC5D, DPH7, CTC-471F3.5, KRT16P2, CD22, MFSD2A, AC004980.7, RP11-22B23.1, NFATC2IP, ARRDC1, ZMYND15, SYT8, ATP2A1, FCF1P7, EPS8L3, MSTO1, DBF4B, QPCTL, KRT16P3, PRKY, RP11-552F3.12, PDLIM7, NDUFV1, PNPLA3, SLC9A5,
MC1R, TRAJ37, CD19, GIPC1, NBPF11, TARS2, EHMT1, KLHDC4, OR5BA1P, DDX12P, RP11-640B6.1, SPDYE3, SPRN, CCHCR1, FHOD1, PLK3, RASAL1, POLE, PLD2, RDH13, PAQR6, BRD9, SPDYE6, HORMAD2, RP11-274B21.3,
MST1R, MYO19, LEMD1, GYS1, RRN3P3, RPL32P1, TROAP, GPR17, KCNAB3, FANCA, KRT16P1, CEP131, TARBP1, TRMT1, OR1L6, RABEP2, KRI1, OVCH2, AL031601.4, TUBGCP2, SLC29A2, XXBAC-B562F10.11, TOMM40, NUP85, NBEAL2,
AC092570.1, LBHD1, PARP3, RRP1, CARS2, HSH2D, TRMT2A, SNRPGP15, ARMC7, PCED1B, MPP3, HOMER3, MLKL, NUP62, AGER, TRIM7, ACIN1, SULT1C2, ENTREP3, TRMT61A, NOP2, RP11-330M2.4, KYAT1, CAPN8, POLR2J3,
AXDND1, COG4, KIF18B, HMGN2P20, RP11-402J7.2, NUTM2G, DDX39A, USP21, MIGA2, DGKA, NANOGP7, PHKG2, PKN3, ACSF2, TMCO6, RP11-201K10.3, FOSL1P1, ARRDC2, SMG9, SNRPA, MUC1, RP5-849H19.2, C1QTNF6, POLR2J2, RNF215,
PLCB3, RPS6KA4, EMC3-AS1, CCDC144BP, ERCC2, ANKS6, DCAF15, MYL5, NBPF15, ANAPC2, SDHAP1, FOXRED1, DDX41, TRAF2, SMPD4, ZNF707, KRT18P5, PIF1, VARS2, MTA1, ABHD14A-ACY1, PRMT7, GRAMD1A, TCOF1, AGAP7P,
CTAGE8, MORC2, ZNF341, IRF3, NECAB3, FBXW10B, GTSE1, ROS1, SERHL2, MEAK7, EML3, DHODH, TNFAIP2, RCCD1, FLAD1, CLMB, CDT1, LY6G5B, CHAF1A, ELOVL1, WDR62, NDOR1, DENND3, ARHGEF1, DDX27,
LAT, SNAPC4, POLRMTP1, CDC37, LIG1, TMEM86B, SLC6A21P, ZDHHC7, THOP1, BLK, MRI1, GTPBP3, HEXD, CAPRIN2, AARS2, METTL17, MYO1C, KCNMB3, TAFAZZIN, MED15, PUS1, HYI, MYO7A, ALDH16A1, GRAPL,
CTD-2258A20.3, IVD, ACADVL, LTB4R, YJEFN3, RPS6KB2, LLNLF-176F2.1, SPOUT1, ZDHHC11, DDX56, FCRL2, GATD1, SNRPCP17, ATF6B, MYBL2, RUVBL2, HROB, PPAN, IQGAP3, TONSL, MVD, SLC16A5, PMS2P3, PRKRIP1, ARHGAP8

Transcription factor: DMBX1 (diencephalon/mesencephalon homeobox 1)
